Phenotype: increased susceptibility to induced morbidity/mortality
Species: Rattus norvegicus
Database: Rat Genome Database, Mammalian Phenotype annotations
Description: decrease in the amount of an external agent required to cause death or diseased state
Identifier: MP:0009763
Synonyms: decreased resistance to induced morbidity/mortality; decreased survival following induced morbidity/mortality; increased sensitivity to induced morbidity/mortality
Parent terms: is a abnormal susceptibility to induced morbidity/mortality
Child terms with annotated genes: increased susceptibility to xenobiotic induced morbidity/mortality (1)

Genes whose perturbation gives this phenotype (2):
- Kcnj16 (potassium inwardly-rectifying channel, subfamily J, member 16): PMID:28931751
- Prkdc (protein kinase, DNA-activated, catalytic subunit): PMID:30485360

Further genes annotated to more specific terms (1):
Nfe2l2
